Organism: Mus musculus
Source: Gene Ontology annotations
Aspect: molecular function
Evidence codes: IEA electronic annotation; ISO sequence orthology

Genes annotated directly (1):
- Aurkb (aurora kinase B): enables, IEA; ISO

GO term: histone H1-4S27 kinase activity
Catalysis of the reaction: histone H1-4-serine (position 187) + ATP = histone H1-4-phosphoserine (position 187) + ADP.
Identifier: GO:0140197
Parent terms: is a protein serine/threonine kinase activity; is a histone H1 kinase activity
